Regulator: AEBP2 (AE binding protein 2)
Species: Homo sapiens
Database: RegNetwork

Targets (5):
- EED (embryonic ectoderm development)
- LDOC1 (LDOC1 regulator of NFKB signaling)
- RALYL (RALY RNA binding protein like)
- RBBP4 (RB binding protein 4, chromatin remodeling factor)
- SUZ12 (SUZ12 polycomb repressive complex 2 subunit)
